ureidoglycolate hydrolase activity
Arabidopsis thaliana, Gene Ontology annotations

Catalysis of the reaction: (S)-ureidoglycolate + H2O + 2 H+ = CO2 + glyoxylate + 2 NH4.

Identifier: GO:0004848
Synonyms: ureidoglycolate amidohydrolase activity
Parent terms: is a hydrolase activity, acting on carbon-nitrogen (but not peptide) bonds, in linear amides
Aspect: molecular function
Evidence codes: IBA biological aspect of ancestor; IDA direct assay; IEA electronic annotation

Genes annotated directly (1):
- UAH (ureidoglycolate amidohydrolase): enables, IDA PMID:19935661; IDA PMID:23940254; IDA PMID:25020232; IEA; 1 more
